Gene list: scleroderma
Species: Homo sapiens
Database: Harmonizome dataset DISEASES Text-mining Gene-Disease Association Evidence Scores
Description: A rheumatic disease and collagen disease that involves the abnormal growth of connective tissue, which supports the skin and internal organs. (Human Disease Ontology, DOID_419)
Set type: disease
Association: gene-disease associations from automated text-mining of biomedical literature
Measurement: association by text-mining

Genes (449):
CENPB, TOP1, CCN2, TGFB1, COL1A2, FBN1, CYCS, GIT2, FBLL1, EDN1, SNRNP70, HSPG2, CENPS, ACE, CENPC, EDNRA, CD4, FN1, MMP1, UBTF, VWF, SELE, TRIM21, CCL2, IRF5,
TSKU, COL1A1, STAT4, ARHGEF1, IL6, SMAD3, ICAM1, IL2RA, BANK1, CRP, CCL18, AIF1, SFTPD, RPP25, MUC1, CD34, SMAD2, CD19, TIMP1, FAM167A, IL4, VCAM1, TNF, IL13, FOSL2,
XYLT1, RPP38, WDR11, BLK, HLA-DQB3, RO60, HLA-DRB1, RPP30, PPBP, PDZK1IP1, PTPN22, HLA-DPB1, IL1A, CD79A, HLA-C, TGFB2, MPO, THBD, IFI16, IL1B, DCN, HLA-DQB1, PLD4, IL2, ATP12A,
ATP4A, IL13RA1, TNFSF13B, TMEM11, XYLT2, CD247, PXK, CXCL10, FOXP3, TNIP1, TGFBR1, PF4, COIL, COMP, HACL2, IL17A, CAV1, TNC, CD226, MMP12, PYHIN1, TSPAN4, CCL13, ANXA5, CD40LG,
PSORS1C1, MLN, ZNRD2, PSD3, CD163, COL18A1, RPL7, ANXA11, CXCL8, HNRNPC, SSRP1, TNFSF4, MMP14, CTLA4, TGFB3, SELL, HLA-A, COL3A1, PRTN3, C4A, CXCR3, APOH, SP100, RPP40, PDGFB,
F13A1, IL33, HBA2, SAMD3, CENPE, TNFAIP3, HLA-DRB4, IL23R, CDHR5, CD163L1, HNRNPDL, PLOD2, CENPQ, TPPP2, FGF2, ALB, CD40, SMAD7, CD69, REN, GIT1, MMP3, PROM1, PDE5A, SARDH,
SOD2, CENPT, RNASEH2A, ZBTB2, RHOB, VEGFA, PTGIR, H2AC20, H2AC18, H2AC19, CENPF, SELP, ELOVL2, H3-5, NOS3, THBS1, TNFRSF1B, CCL7, SIK1, PTPRC, TIMP2, CDH5, JUN, CDK5R1, WNT10B,
KLHL12, CD22, NLRP1, STXBP6, HLA-DQA1, HBA1, PLAT, TGFBR2, CALU, HAPLN3, IFI44, CCR2, CXCL12, MMP9, SKOR1, KIAA0319L, IFNG, DOK5, VCAN, TBX21, SRPRA, MIF, F3, CD109, NFKB1,
ERAS, CD276, MNDA, HDAC7, MX1, TNFRSF13C, SRC, CCR6, ESAM, SELPLG, LSS, TLR4, AP2S1, PLG, GOLGA4, RBM38, PYY, TLR3, CD68, UTS2, ALPG, ALPP, ALPL, SPAG7, IL10,
CYTH2, FCGR2A, CHRNA9, MMP2, IL13RA2, TAC1, S100A8, PLAU, SPP1, TIAL1, MAGI2, HNRNPA2B1, ANGPTL3, SOX5, SERPINE1, MYBL2, CCL3, GLB1, DSG3, DSG1, HP, KLHL7, IRAK1, NPS, HPR,
MSRB1, FBF1, RPL10, ADM, ADAP2, DDX19B, LOX, AKT1, KLK1, ARPC2, DACT2, TSPO, IFNA1, RHCE, HMGB2, SSB, PCNA, CD1C, GRB10, PIP4K2C, KLK12, SEPTIN2, F2, NOS2, CD70,
KLRB1, CENPA, ITGAM, SMAD4, SERPINC1, MBTPS1, PISD, PRL, RPL14, LBR, CTSG, PDGFRB, FLT1, CD58, IL21R, IGFBP5, DACT1, GPR4, MKNK2, TLR7, YBX1, MFAP5, PDGFRA, S100A9, HLA-DRB5,
IRF7, NCAM1, VCL, LCP1, HDAC3, SPARC, EGR1, CALCA, KDM3A, ADAMTS13, PPARG, WNT9A, PGF, OSM, SUV39H2, TNPO3, HRH2, HSPA14, TFRC, CENPH, CP, CXCL9, IGFBP3, KNG1, KCNA5,
PTBP1, ITGA2, TNFRSF6B, TNFRSF18, LAIR1, SDC4, AIM2, TOP3A, TICAM1, ARNT, CCL5, RCN1, HLA-DQA2, INCENP, SPAG9, SULT2A1, XRCC4, CD93, HARS1, EXOC2, CCL23, ANGPT2, GSTA3, JAZF1, GSTA2,
HAX1, GSTA4, OASL, SLC38A1, IAPP, C3, HLA-DPA1, F2R, CXCL5, IL9, MPIG6B, GSTA1, CXCR2, WNT3A, NANP, JAM3, ATR, TREX1, FKBP9, WNT2, FKBP7, IDO1, MET, NPY, NGF,
PHRF1, LAG3, MSN, VIP, RUVBL1, F8, RHD, ARHGEF19, CST1, TRAC, OAS2, FKBP3, FST, ADGRE1, NUCB2, NOTCH1, GDF15, CTSV, EDN2, SOD1, CTSK, EDN3, IKBKG, LCK, CLIP1,
ERV3-1, GPR176, DLAT, IL17C, S100A7, ALAS2, GPR162, SRR, SETD1A, TNFRSF21, DNAJB1, IFNGR1, TDO2, CLEC4C, PSIP1, ATF6, MATK, LPP, PHGDH, FBN2, DYNLT1, ATF4, BGN, MMP13, CCR1,
APP, CLEC2A, CABIN1, XBP1, OGDH, ABCC6, ETV3, FLI1, CA9, RAG2, ACP3, CTSL, GAPDH, B3GAT1, SP1, HSPA8, PPT1, CFB, IFNAR1, DECR1, FKBP6, TGS1, NDN, TIE1
